Organism: Homo sapiens
Source: Harmonizome dataset HMDB Metabolites of Enzymes
Set type: metabolite
Association: protein-metabolite associations by manual literature curation
Measurement: association by literature curation

Genes (34):
APOA1, APOA4, APOA5, APOB, APOC3, APOE, CD36, CEL, CES1, CETP, CPT1A, CPT1B, CPT2, DGAT1, DGAT2, LIPA, LIPC, LIPE, LIPF, LIPG, LPL, MGLL, MOGAT1, MOGAT2, MOGAT3,
MTTP, P4HB, PLB1, PNLIP, PNLIPRP1, PNLIPRP2, PNPLA3, PNPLA4, SLC27A1

Gene list: TG(22:0/18:1(11Z)/18:2(9Z,12Z))
Link: http://www.hmdb.ca/metabolites/HMDB46491
